adult Kenyon cell
Drosophila melanogaster, Alliance of Genome Resources curated wild-type expression

Kenyon cell of the adult mushroom body. It has its soma in the mushroom body cell body rind (above the calyx) and has dendrites in the main calyx and/or an accessory calyx (Lee et al., 1999; Aso et al., 2014). There are three main subtypes that project their axons to the gamma lobe, the alpha and beta lobes, and the alpha' and beta' lobes (Lee et al., 1999; Aso et al., 2014). All three subtypes are cholinergic (Barnstedt et al., 2016; Croset et al., 2018). In the pedunculus, the Kenyon cell axons are organized by birth order, with gamma neuron axons more peripheral and the last-born (alpha/beta) neurons in the center (Li et al., 2020). There are close to 2000 Kenyon cells per adult mushroom body (Li et al., 2020).

Identifier: FBbt:00049825
Synonyms: adult KC; KC
Parent terms: is a supraesophageal ganglion neuron; is a Kenyon cell; is a adult cholinergic neuron; is a adult central brain intrinsic neuron; is a adult MBp lineage neuron; part of adult brain
Child terms with annotated genes: Kenyon cell of main calyx (11); adult gamma Kenyon cell (2); adult alpha'/beta' Kenyon cell (3); alpha/beta Kenyon cell (29)

Genes expressed here (6):
- aus (argus): (adult stage, in situ reporter) PMID:34085929
- Bx (Beadex): (adult stage, in situ reporter) PMID:15550987
- dnc (dunce): (adult stage, in situ reporter) PMID:32102921
- Mef2 (Myocyte enhancer factor 2): (adult stage, in situ reporter) PMID:33139893
- Oamb (Octopamine receptor in mushroom bodies): (adult stage, in situ reporter) PMID:32060912
- Octbeta1R (Octopamine beta1 receptor): (adult stage, in situ reporter) PMID:32060912

Further genes annotated to more specific terms (26):
5-HT1A, brp, bun, ChAT, DAAM, DAT, dbr, dome, elav, ey, Fas2, fru, IP3K2, lncRNA:let7C, mGluR, mir-let7, neur, Rgk1, sca, scb, sick, SLC22A, Src64B, Tab2, tap,
upd1
